Gene set: ATF7
Species: Homo sapiens
Database: Enrichr library BioPlex 2017
Set type: proteins that physically interact with the named protein or belong to its complex
Resource: http://bioplex.hms.harvard.edu/

Genes (12):
SCGN, BATF3, PPP2R2D, PSMC5, CREB5, JUNB, FOSL2, ARIH1, ATF2, MLLT6, FOS, BACH1
